Gene set: folic acid-containing compound biosynthetic process
Species: Homo sapiens
Database: Harmonizome dataset GO Biological Process Annotations 2015
Description: The chemical reactions and pathways resulting in the formation of folic acid and its derivatives. (Gene Ontology, GO_0009396)
Link: http://amigo.geneontology.org/amigo/term/GO:0009396
Set type: biological process

Genes (10):
- ATIC (5-aminoimidazole-4-carboxamide ribonucleotide formyltransferase/IMP cyclohydrolase)
- DHFR (dihydrofolate reductase)
- DHFR2 (dihydrofolate reductase 2)
- FPGS (folylpolyglutamate synthase)
- GART (phosphoribosylglycinamide formyltransferase, phosphoribosylglycinamide synthetase, phosphoribosylaminoimidazole synthetase)
- GCH1 (GTP cyclohydrolase 1)
- MTHFD1 (methylenetetrahydrofolate dehydrogenase, cyclohydrolase and formyltetrahydrofolate synthetase 1)
- MTHFD1L (methylenetetrahydrofolate dehydrogenase (NADP+ dependent) 1 like)
- MTHFD2 (methylenetetrahydrofolate dehydrogenase (NADP+ dependent) 2, methenyltetrahydrofolate cyclohydrolase)
- MTHFD2L (methylenetetrahydrofolate dehydrogenase (NADP+ dependent) 2 like)
